Factor: E2F5 (E2F transcription factor 5)
Species: Homo sapiens
Database: ChIP-Atlas target genes
Method: ChIP-seq peaks within 1 kb of the transcription start site, averaged over public experiments; at most 1,000 genes are listed

Genes ranked by mean peak score (1000):
NPAS4, HTR5A, XKR7, IQSEC3, FANCD2, UBE3C, TRMT2A, RANBP1, MTRNR2L2, RAD54L, ZNF595, SPC25, RBL1, MTRNR2L8, KIF15, KIAA1143, TK1, CYB5R4, CPLX2, CENPS-CORT, CENPS, ZWINT, LEMD2, GLRA1, BLM,
CENPW, EPHA10, BIRC5, AHCTF1, BUB1B, ZFPL1, CDCA5, DGCR8, SGO1, CELSR3, RRM1, METTL3, NDUFAB1, IQGAP3, SUMO3, NUF2, SLX1B, SLX1A, MAMSTR, BOLA2B, BOLA2, L1CAM, RBSN, DEPDC1B, SCRT1,
NDC80, METTL4, C1orf159, MTFR2, UCKL1, FAAP24, CEP89, E2F3, PLK1, XRCC2, SLF1, KIAA0825, FEM1A, LIN9, CCDC124, GINS3, PBK, PAFAH2, MED15, TMEM258, FEN1, C1orf174, BOLA2-SMG1P6, PCNA, TRIP13,
BRD9, PTRHD1, CENPO, RMI2, MSH5, MIS18A, TCEA2, MYBL2, ATAD5, USP31, KIF18B, SNRPB, TTC33, MPND, REXO5, ERI2, ZBED11, HM13, EXO1, UFD1, CDC45, ADGRB3, RPS13, MMACHC, CCDC163,
GINS2, TOR1A, DSN1, TCF19, CHMP4B, CCHCR1, NUDCD1, NOLC1, TBC1D31, PPWD1, CENPK, CDK5RAP2, RABGAP1L, SRSF1, RRM2, PANK4, RFC4, HASPIN, SLX4IP, LTN1, NOL8, CENPP, STIL, CXXC1, DYNC2I2,
EDC3, SUMO2, PCLAF, MCM3, CALCOCO1, CCDC150, DDX23, UBE2T, VRK1, NCAPH, ASPM, CEP128, RPS20, CEP152, SMC6, GEN1, ZNF688, MAD2L1, MYCL, SMARCA4, KAT7, FCHSD2, SKA1, SNAP25, CLPB,
SZRD1, PSMC3IP, DCLRE1B, AP4B1, ATAD2, PRKDC, MCM4, HPCA, MELK, THEM6, BARHL1, TSNAXIP1, RANBP10, SH3GL1, MND1, RTTN, IFRD2, RAD18, TSLIG1, RBBP4, DIAPH3, PRKCSH, ODAD3, SNIP1, ZSWIM9,
NUP107, LIG1, LOC112694756, ING3, PRCP, DDIAS, MAPK8IP2, NSD2, AHCYL2, AP2S1, CCDC88A, FAM76B, CEP57, MAP3K7, MZT1, BORA, CENPN, PRR14, C17orf58, STRIP1, RBM28, DSCC1, POLD3, CEP55, CHEK1,
P4HB, PGP, NCAPG, PARPBP, NUP37, RHNO1, FOXM1, MKI67, SHCBP1, MRPL27, EME1, SLBP, RIC8B, KIF2C, INTS7, DTL, ALG6, SMPD4, MZT2B, PPP5D1P, CALM3, MYO9B, HAUS8, KNL1, SST,
HIKESHI, USF2, FBXO48, APLF, KDM7A, TBX6, TICRR, ANKS6, PLEKHF2, CTCF, NUP214, KIF14, DARS2, CENPL, CDC6, UHRF1, TOPBP1, TF, MDC1, DAZAP1, UNK, CEP295, ZNF451, MYBL1, STAU1,
BOD1, PRCC, KIF23, PRC1, FAM110A, CCDC174, PXMP2, POLE, OPLAH, CDKN2D, AP2A2, NUDT2, KIF24, CALR3, C19orf44, NEMP1, KIF22, CDC23, ZSCAN31, FANCA, RNF130, YME1L1, RFC3, CCDC146, PIM1,
RAB37, AURKB, ZBTB14, POLE4, RFC2, RACGAP1, CDIN1, MATCAP2, ANLN, FBXL20, FAM222A, SASS6, GORASP2, UNG, SPAG5, RTEL1, SRRM3, ZNF484, TIAL1, CMSS1, MSH6, CKAP2L, TTF2, FANCL, PTBP1,
GTSE1, GSPT1, PPP2R3B, CKAP5, RANBP3, H4C15, H4C14, H2BC17, CCNA2, CRTC2, VPS26B, NCAPD3, NUDT15, H4C3, RECQL4, LRRC14, ZAR1L, FOXN2, BRCA2, ARID4A, NOP53, KIAA1586, BABAM1, BUB1, KIFC1,
ESPL1, PHB1, SPC24, SGO2, KBTBD6, MYC, INCENP, SHC1, CKS1B, FBXL19, CHGB, RARS2, ORC3, GTF2H4, CLSPN, RFWD3, NEK2, CIT, RPGRIP1L, FTO, RALGDS, DUT, ZNFX1, SNX5, MGME1,
IKBIP, APAF1, ST3GAL2, FGGY, SUCLG1, GMNN, UCHL5, RO60, TBC1D17, AKT1S1, TTI1, RPRD1B, TMEM160, RCCD1, STAU2, RGPD2, RGPD1, CENPA, RIF1, SCAF1, WBP2, MPC1, KIF20A, BRD8, CDCA7,
SUZ12, RFC5, LZTR1, CDC25C, STRADA, SLC7A6OS, PRMT7, AUNIP, TPGS1, NUP133, LSM5, BANP, ZNF367, GINS1, BRIP1, YPEL1, C21orf58, MCOLN1, STK25, ATP13A1, METTL15, KIF18A, MOSPD2, FANCB, ZNF649,
TPX2, TSSC4, MCM7, AP4M1, AARS2, SRSF2, MFSD11, TRAIP, SNAP29, PNPLA8, PI4KA, CDCA8, AIRIM, ESCO2, GRHL1, SYNGR4, PPP1R12B, SRGAP2B, RPS29, LRR1, RUMY4, RUMY3, METTL2A, CSTF3, PDS5A,
VGF, CDK1, COP1, PHF13, GPANK1, CSNK2B, ZFP37, NFATC2IP, MTF2, INTS9, HMBOX1, DIP2A, CDC20, CRADD, ZNF687, ZNF444, SLMAP, TOP3B, KHK, SCAMP5, NCOA5, H3C2, ZGRF1, LARP7, ZNF473,
VRK3, DCK, ZNF585A, DNA2, ARHGEF39, KCTD9, CDCA2, SMIM13, PHF12, CTBP1, HROB, EXOSC6, DCAKD, BROX, AIDA, FANCC, MZT2A, H2BC13, H2AC13, RAB29, SLC39A3, RFC1, SIRT1, COQ2, ZFYVE21,
XRCC3, PCNT, LIN52, ALG10, ALDH6A1, CENPF, CLSTN1, RAD52, CDT1, ASF1B, GFER, FLYWCH1, TTC21B, C2orf69, SMURF1, SCG3, RAB8A, TIMM21, FBXO15, INKA2, DDX20, NPPB, TIMELESS, DCLRE1C, CEP135,
DEPDC1, VPS35, XPO6, METTL2B, ADSS2, CDCA4, DSTYK, CFDP1, ITGB3BP, EFCAB7, TMTC3, CEP290, VPS29, SRSF4, RAD9B, TPRA1, MCM2, DMTF1, ORMDL3, DAXX, MRPL24, H4C12, EIF2S2, ZNF225, RCC1,
CNOT1, PRPF40A, POLD1, NET1, ARL6IP6, UBR2, OTUD7A, RPIA, POLN, HAUS3, OGDHL, TRMT6, MCM8, FANCI, TSC2, NTHL1, C5orf34, LHFPL5, CHD7, USP37, CNOT9, STARD6, SRSF6, C18orf54, SNX12,
PPP1R12C, MMUT, DBF4B, CENPQ, TCOF1, SOX6, C11orf58, SCNM1, LYSMD1, AATF, PPID, SLC4A2, PSMG2, CEP76, NOP58, ZNF300, NTAN1, CDK5RAP1, SCRT2, EIF3F, MIS18BP1, CASP8AP2, PSMB5, MIER1, NPEPPS,
VAPB, RTKN2, NUP205, NUDT1, MRM2, NMT1, KLHL12, H2AX, UMAD1, ZNF268, TTK, PPIL4, ZNF524, SNRPD2, QPCTL, ING2, FIZ1, ZW10, ZNF350, POC1A, NUMA1, LRTOMT, INVS, ERP44, ANAPC11,
ALYREF, RALBP1, C10orf88, PEX19, CHAMP1, PAQR4, CC2D1A, BRME1, WDPCP, MDH1, PNKD, FASTKD1, AAMP, CEP43, NEIL3, MMS22L, PTP4A3, TTC13, MCM5, DLGAP5, WDR53, FBXO45, RAD51, HAUS4, PUM2,
DEDD, BRCA1, SYP, PPIH, NUP85, GGH, ZFYVE19, E2F1, DNAJC17, MTRNR2L9, UBAP2, SEC24C, GFUS, THAP10, LRRC49, FDXR, UBE2Q1, OARD1, NFYA, CDC25A, CHCHD3, TOR1AIP1, SLC35B4, TRIM37, CDKN3,
SS18L2, SEC22C, TIPIN, BMAL1, C19orf48P, PPIL2, NEUROD4, HES3, ZGPAT, GNB1, ARFRP1, CSTF1, AURKA, TROAP, NELFA, CABIN1, NEU1, MRPS11, MRPL46, CHCHD2, DNAJC11, TEX14, RAD51C, DFFA, TRMT61B,
LUC7L, TMED5, CCDC18, TMEM115, LARS1, DEK, RECQL, GOLT1B, DYNC1I2, TOP2A, ZNF341, H3C15, H3C14, CAPN15, ACAD9, SETD5, PLK4, ZNF850, ZNF56P, SFXN1, LSM4, ABCF2, ZNF530, KNSTRN, TRIM59,
UBAC1, MARCHF2, VCPIP1, C8orf44-SGK3, NUDT13, FASN, H2AZ1, MCM6, ASH2L, PPIG, POLR2J3, SRGAP2C, RUMY2, RPUSD1, CHTF18, TMEM116, RMND1, ERP29, DCPH1, TMEM245, RNPS1, MCM10, IFT140, CRAMP1, TMEM69,
GPBP1L1, CTU1, UBE3D, ZNF32, HINT3, CDK5, TMEM43, CHCHD4, NEDD4, KPNA2, PRAME, METTL18, FIRRM, SINHCAF, CLEC16A, CCDC34, CYCS, TM9SF4, MEF2C, FBXO38, EMSY, POP7, CEP350, VOPP1, CEP131,
ARHGAP19, TMEM59, ZNF74, TM2D2, ADAM9, RFX1, CENPH, TFPT, S100A13, PRPF31, CHTOP, RAB1A, PARP2, PDE1C, C19orf53, PRPSAP1, SCRIB, LUC7L2, CCNB1, TEDC2, AURKAIP1, JOSD2, C5orf24, NOP14, GRK4,
PALB2, DCTN5, ZFYVE28, CFAP99, KPNB1, CDK5RAP3, IFRD1, HMGB2, IPO11, ACTN4, SIRT2, NFKBIB, KBTBD7, ST7, ACVR1B, EZH2, SYT3, ING5, TRAPPC3, NCAPH2, LMF2, TCP1, SLC3A2, MRPL18, PEX26,
VPS50, PEMT, HEPACAM2, PHF1, MRFAP1, ERI1, B3GALNT2, ALG8, STX18, QTRT1, H4C11, SNRPE, SMARCAL1, ZNF420, SKA3, MRPL57, ZNF180, SMC3, RANGAP1, CCDC83, CRKL, POLE3, C9orf43, FBXO43, SUV39H2,
PI16, ZNF417, NR1H3, ACP2, GAB2, THRAP3, RNASEH2C, PRADC1, HNRNPH1, CCT7, UBXN2A, CCDC77, SF3A3, PTCD3, POLR1A, FIGNL1, TRAF7, HMGA1, CASP2, MXD3, NUTF2, CENPT, MRPL40, HIRA, TMEM181,
DHDDS, SKIL, FBXO5, RPP40, RPL23A, NAP1L4, HAUS5, DHX40, WEE1, TEDC1, NAPEPLD, COX7C, MAP4K1, EIF3K, ATAD3B, PA2G4, DOLPP1, FBXO4, ZWILCH, TMEM126B, RPL4, NFE2, MAZ, DLG2, CHD4,
ALDH16A1, PEX3, HNRNPUL1, GID8, DIDO1, ADAT2, RABAC1, ZNF84, IER5, HSCB, CHEK2, HMGB1, GALM, AHCY, TFEB, LIN54, RNASEH2A, ZRANB3, R3HDM1, MICOS13, HSD11B1L, FAM161A, EXOSC9, YWHAQ, CCM2,
INTS12, GSTCD, XTBD1, TMEM203, NDOR1, GCHFR, HCN3, SNRPC, RAB7A, NADK2, BUB3, MRPL39, ATXN7L2, SH3BP5L, YTHDF1, TOP1, BAHCC1, VPS35L, RPS7, ORC2, APBB1, PTK2, ECH1, NOC3L, CHRNB2,
ZFYVE1, SAYSD1, DNAJC6, CLPX, SCAMP4, HELLS, ADAT3, ZNF614, UTP11, CNPY2, TMEM129, TACC3, MARS1, GBA1, ARHGAP9, AMMECR1, LOC100421372, HSPA14, CDNF, BTNL10P, SNAPC3, PREPL, CLP1, CAMKMT, HMBS,
COPS7B, CNPY3, PRIM2, STAG1, SHQ1, ILF3, STX16, IPO8, GPSM2, ELOC, ZNF331, THAP7, COXFA4, CCNB2, CHAF1A, DPYSL2, MAGOHB, PC, PRKCA, IKZF2, RBM14-RBM4, RBM14, KCNK12, IWS1, GHITM,
COX8A, ATG9A, ANKZF1, PXN, H2AC17, ADCYAP1, TTC32, SCYL3, IFTAP, BAG6, THOC3, SNX17, EIF2B4, ZNF615, SMPD3, CPNE9, ANK1, ZYG11A, TRIM33, NUP42, BTRC, ZNF644, PPRC1, CCP110, ABCB6
